# EIF4G3

Organism: Homo sapiens
Source: Enrichr library BioPlex 2017
Set type: proteins that physically interact with the named protein or belong to its complex
Resource: http://bioplex.hms.harvard.edu/

Genes (13):
COMTD1, EIF4A1, EIF4E, EPHA1, HAO2, KPTN, NFATC2IP, NTAQ1, PNKD, QPRT, RBFOX2, SIGLECL1, TENT5A
